Organism: Homo sapiens
Source: ChEA3, Enrichr query co-occurrence library
Content: the 300 genes that most often appear with the factor in gene lists submitted for enrichment analysis

Co-occurring genes (299):
NCOA3, EGR1, BHLHE40, THBS1, FOS, CDKN1A, JUN, DUSP12, SGK1, PMEPA1, DUSP6, JUNB, KLF6, SMAD7, ATF3, ID2, DDIT4, IER3, SERPINE1, PXDN, GADD45B, TNFAIP3, FOSL2, HOOK2, NFKBIA,
TRIB1, BTG2, NFKBIZ, FN1, KLF4, ENC1, ZFP36, RGS2, KLF10, BTG1, CCN2, VEGFA, SLC38A2, CD44, DUSP5, RHOB, TRAF3, PHLDA1, MYC, TXNIP, PTGS2, ID1, PLK2, PDPK1, CCND1,
CSRNP1, HBEGF, DUSP4, HIF1A, ERRFI1, ID3, CCN1, PLAUR, ZFP36L1, VIM, NEDD9, SOCS3, MCL1, NR4A1, HHAT, ITM2C, INHBA, ABCA1, GATD3, ITGAV, VCAN, DDR2, CXCL10, FNDC3B, SLC38A1,
SERPINB8, AURKB, DLEC1, LRIG1, KLF9, TGIF1, MAFF, CXXC1, ETS2, NRIP1, PDE4B, CEMIP2, RND3, IRS2, TGFBI, LONP1, EGR2, SOX4, TNFRSF12A, SDC4, SLC7A11, IRF1, TIPARP, JMJD1C, PMAIP1,
IFRD1, HOOK1, TGM2, BIRC3, AHNAK, PIK3R1, FLNB, SMAD3, TCF7L2, NR4A2, MYH9, ANXA1, ARL4C, IVNS1ABP, PRNP, GADD45A, HMOX1, NDRG1, KDM6B, PPP1R15A, KLF7, ICAM1, JAG1, ADM, BCL6,
ELL2, ATP1B1, PFKFB3, PTP4A3, TGFBR1, MCM2, CPEB4, TPM1, PTP4A1, CITED2, TFRC, NR4A3, PKN1, IGFBP3, POLR1G, NAMPT, ARRDC3, ARID5B, NFIL3, CLIC4, CNTN1, NR3C1, HECA, FOXP1, MARCKS,
IL6ST, SLC20A1, AKAP12, CEBPB, ALCAM, IER5, UGCG, LPP, RUNX1, ETS1, MDM2, IER2, CTDSP2, SMIM29, NABP1, MBNL1, TBL1XR1, STK17B, INSIG1, ATP2B1, APP, COL1A1, GDF15, SERPINE2, CD9,
REL, PLPP3, SQSTM1, FOSB, SLC2A1, KDM7A, EMP1, WSB1, COLEC11, IGF1R, BASP1, ANXA3, CYP1B1, ACTB, CLU, ACTN1, CELSR1, MAP3K8, CCND2, ITGB1, HSP90AA1, SPARC, DPYSL2, GLUL, KLHL24,
ITGA6, STAT1, HOOK3, SPRY2, MARCKSL1, SLC7A5, HSPA5, GBP2, CDK6, BMPR2, TINAGL1, SLC2A3, DDX3X, GJA1, YWHAZ, FOXO3, LCOR, EFNB2, CCL2, LDLR, BCL3, CXCR4, SIK1, NFAT5, GADD45G,
ZEB2, TGFBR2, FOXO1, LGALS3, DUSP10, XBP1P1, EPAS1, DST, HIVEP2, BCL2L11, NOCT, PNRC1, TIMP3, AHR, FTH1, NFIB, IRF2BP2, NEDD4L, STAT3, ZFP36L2, JUND, EIF1, PTPN12, HNRNPU, PRDM1,
CD83, KLF2, TSC22D1, CALD1, SELENOP, BRIP1, CFLAR, MAFB, NRP1, MT2A, LITAF, PTEN, CAV1, PLK3, ETV5, LRRFIP1, PRKCSH, HERPUD1, TPM4, TSC22D3, EZR, ADAMTS1, ANXA2, MYO10, FEM1C,
EFNA2, SULF2, TSC22D2, LMNA, PLOD2, ITGA5, DHRS3, MXD1, ZSWIM6, PRSS23, MEF2C, SRCAP, CRIM1, ARL5B, HSPB1, LDHA, MAP3K1, IL1B, NFKB1, CHEK2, MEF2A, CTNNB1, CA2, TES

Transcription factor: SKIL (SKI like proto-oncogene)
